Transcription factor: MAFA (MAF bZIP transcription factor A)
Species: Homo sapiens
Database: ChEA3 tissue library, osteoblast
Content: genes co-expressed with the factor in samples of this tissue

Co-expressed genes (300):
SHISA8, HBA2, NKX2-5, PYDC1, XAGE1B, NUP62CL, HES6, NEUROG2, CCNA1, MSLNL, GZMA, COCH, ADAM11, CLEC2A, KRT18P27, RP11-206P5.2, PAX2, C2orf78, CYP4F2, FOXO1B, TNNI3, SPANXB1, AC007325.4, IGDCC3, SBK3,
FAM184A, QRFPR, EMC3-AS1, RTF1, CTSV, RCSD1, ATP23, AGR2, GNA15, HMGB2, MYT1, TMSB15A, GNGT2, HHATL, TMEM52, LRRC61, NEURL3, DHDH, DEPDC7, ZNF138, NT5C3A, LIPT2, NUF2, RP11-345F18.1, ELOVL7,
RP11-564D11.3, CENPU, AC131097.4, CYSRT1, TMSB15B, GOLM2P1, LRR1, GPR19, GATM, RXRG, TUBB8P11, EZHIP, CHRNB1, OIP5, TUBA3C, GKAP1, ARHGDIG, RP11-417L14.1, ITGA2B, PET117, TUBA5P, ZSCAN16, PBK, RHOV, CENPA,
TIGD3, BIK, HOOK1, TNNT1, LRRC26, AC073135.3, CT55, NEK2, EID2B, CHRNA5, TROAP, C7orf33, S100A2, TRIM43B, XPA, SCN10A, KRT222, MESP1, CXCL11, MED30, DIPK1B, CCM2L, RP13-726E6.2, HBA1, HOXB7,
KRT18P50, ANKRD18B, CENPQ, ANAPC10, RLN2, CACYBP, RBP7, HBQ1, MND1, RUMY2, RP11-169D4.3, PAIP2, SPINK2, LMOD3, SSX2, MAGOH, NEXMIF, CRYBG2, STOML3, CENPN, IFI44, LSM6, CNBP, LGALS4, MAD2L1,
CETN3, MED6, LCE1C, CTB-25J19.1, APOC3, LHX3, ABHD17AP3, KANK3, RP11-81M19.3, CALML4, BCHE, TCEAL5, BEX5, DRD5, CENPW, ADGRE1, MS4A12, REM2, CKS2, NGDN, BORA, PDYN, OLFM3, CATSPER1, CENPH,
RFX6, SRP9, BCCIP, HS6ST3, PSMA3, C19orf81, ATP5MC1P4, C22orf31, ACYP1, NSMCE4A, TPRKB, TMEFF2, DBF4, SUMO2, KCNJ11, COQ10A, MSMB, PNLIPRP2, ITGB3BP, HMGN2P31, IL22RA2, RPL7P61, LGALS7, RP11-98P2.1, TFAM,
PSMA4, PAX6, CRYBA1, SH2D1B, SYCE3, RP11-156P1.2, BAAT, PI3, COA6, SURF2, KRTAP4-4, SIGLEC22P, HMSD, OTOP2, CALHM6, LSM5, TOMM5, MTCYBP29, ENPP3, LUZP6, CLK3P2, WNT10A, RP11-203M5.6, EIF3M, CDK1,
GPR149, GUCA2B, TRMT10C, ACTR3BP2, H2AZ1, PTRH2, SYCE1L, MAIP1, ZFAND2A, INSM2, RP11-432M8.9, MLIP, C9orf40, PRAP1, RP11-83J16.1, PM20D2, IL23R, KRT126P, RP11-247I13.6, CCL11, CTB-70D19.1, CHCHD1, HMX2, UGT2B4, SOD1,
ENY2, SEMG2, LCE1E, RPA3, ECSCR, PHOX2A, GCA, RPS2P46, WFDC2, MNAT1, GU182352.1, AP001052.1, TARM1, GAGE12E, C18ORF21, ZNF101P1, ATRIP, RP11-690D19.1, OTOS, TEX13D, OR2W6P, CTD-2037K23.1, RP11-583F24.3, CETN1, TEX47,
IGLV6-57, OR5M13P, GSG1L2, PRSS29P, MAGOHB, RP11-404F10.5, BEX2, CTD-2396E7.7, LL22NC03-88E1.17, RP11-134L4.2, OR6C64P, RP1-101K10.4, OR7A15P, RAB28P1, MRPS31, OR1E3, RP11-693I21.1, RPL19P18, RP11-427E4.1, OR4A5, RP11-210H10__A.1, ADAM2, UBE2WP1, AC009541.1, CYP4F44P,
TMPRSS11E, RP11-515C16.1, UGT2B28, GOLGA5P1, RP11-630H24.3, SOX14, DYNLT2B, AF228730.5, DHFRP2, RP11-399L7.3, RP11-463J7.3, RPSAP65, AC009892.2, AC079907.1, AC138623.1, BCRP6, DUXAP3, KRT18P43, RBMY1F, RP11-104D21.2, RP11-10F11.3, RP11-191L9.5, RP11-393B14.2, RP11-488I4.2, RP11-507F16.1
